Organism: Homo sapiens
Source: Enrichr library Reactome 2022
Set type: genes taking part in a curated pathway
Resource: https://reactome.org/download-data

Genes (19):
FGF18, GRB2, FGF20, FGF23, FGF1, PTPN11, FGF8, NRAS, FGF5, FGF9, FRS3, SOS1, FRS2, HRAS, FGF13, FGF17, FGFR3, FGF4, FGF16

Set: FRS-mediated FGFR3 Signaling R-HSA-5654706
